Organism: Caenorhabditis elegans
Source: Alliance of Genome Resources disease annotations
Evidence codes: IEA electronic annotation

Associated genes (1):
- alh-13 (Glutamate 5-kinase): implicated via orthology, IEA based on ALDH18A1 (Hsa)

Disease: hereditary spastic paraplegia 9B
A hereditary spastic paraplegia that has material basis in autosomal recessive homozygous or compound heterozygous mutation in the ALDH18A1 gene on chromosome 10q24.
Identifier: DOID:0110825
Synonyms: autosomal recessive complex spastic paraplegia type 9B; autosomal recessive spastic paraplegia 9B; SPG9B
Parent terms: is a autosomal recessive disease; is a hereditary spastic paraplegia
